# BL8315 (CCDC50)

Organism: Homo sapiens
Source: Harmonizome dataset NURSA Protein Complexes
Set type: protein complex
Association: protein-protein complex associations by identification of protein in complex recovered using IP-MS
Measurement: protein complex by immuno-precipitation followed by mass spectrometry

Genes (86):
TUBB4B, GUCY2D, RPL7, UBQLN4, VIM, PRPH, HSPA1B, EIF3C, DSP, CCT4, LYZ, TUBB7P, RMC1, UBQLN1, USP32, TUBB6, EEF1E1, TF, STC1, CCT8, ACTG1, HSP90AB1, HSP90AA1, ZYX, DDX17,
RELA, SLCO1B3, EEF1A2, KCTD20, SLC46A3, NUCLEOLIN, LMNA, PCBP1, NOL6, CCDC50, FN1, ESCO2, RPL13, TUBA1C, H2AC7, HSPB1, TUBB, ACTG2, LOC100129520, RUVBL2, NUMA1, DCD, CRBN, LTF, TARDBP,
RPL11, RPS4X, BPIFB1, HSPA8, TUBA3E, ANXA2, GAPDH, WRNIP1, UBA52, ANXA5, PCBP2, RGL2, SERPINA1, HSPA5, FLNA, PHGDH, RUVBL1, FLG2, TOP2A, CCP110, RPLP0, GCN1, CEP97, RPS8, EEF1A1,
DSG1, CLK1, HSD17B4, FASN, CNOT1, FLAD1, LDHA, HSPA2, HSPA6, TUBB2A, MYO15A
